Phenotype: Congenital fibrosis of extraocular muscles
Organism: Homo sapiens
Source: Human Phenotype Ontology gene annotations
Congenital non-progressive ophthalmoplegia with multiple extraocular muscle restrictions. Typically, there is ptosis and variable degrees of restriction of horizontal and vertical eye movements.
Identifier: HP:0001491
Synonyms: CFEOM; Congenital fibrosis of the extraocular muscles; Congenital ophthalmoplegia
Parent terms: is a Abnormality of the extraocular muscles

Genes with this phenotype in their diseases (6):
- COL25A1 (collagen type XXV alpha 1 chain): Congenital fibrosis of extraocular muscles (ORPHA:45358, very frequent)
- KIF21A (kinesin family member 21A): Congenital fibrosis of extraocular muscles (ORPHA:45358, very frequent); congenital fibrosis of extraocular muscles type 1 (OMIM:135700)
- PHOX2A (paired like homeobox 2A): fibrosis of extraocular muscles, congenital, 2 (OMIM:602078); Congenital fibrosis of extraocular muscles (ORPHA:45358, very frequent)
- TUBB3 (tubulin beta 3 class III): Cortical dysgenesis with pontocerebellar hypoplasia due to TUBB3 mutation (ORPHA:300570, occasional); Congenital fibrosis of extraocular muscles (ORPHA:45358, very frequent); fibrosis of extraocular muscles, congenital, 3A, with or without extraocular involvement (OMIM:600638, 7/8)
- TUBA1A (tubulin alpha 1a): Congenital fibrosis of extraocular muscles (ORPHA:45358, very frequent)
- TUBB2B (tubulin beta 2B class IIb): complex cortical dysplasia with other brain malformations 7 (OMIM:610031, occasional); Congenital fibrosis of extraocular muscles (ORPHA:45358, very frequent)
